microRNA set: UGUGCGG
Species: Homo sapiens
Database: miEAA, miRBase Seed family mature

microRNAs (1):
- hsa-miR-147b-3p
